oxidoreductase activity, acting on the aldehyde or oxo group of donors, NAD or NADP as acceptor
Candida parapsilosis CDC317, Gene Ontology annotations

Catalysis of an oxidation-reduction (redox) reaction in which an aldehyde or ketone (oxo) group acts as a hydrogen or electron donor and reduces NAD or NADP.

Identifier: GO:0016620
Parent terms: is a oxidoreductase activity, acting on the aldehyde or oxo group of donors
Child terms with annotated genes: methylmalonate-semialdehyde dehydrogenase (acylating, NAD+) activity (1); succinate-semialdehyde dehydrogenase [NAD(P)+] activity (1)
Aspect: molecular function
Evidence codes: IEA electronic annotation

Genes annotated directly: enables, IEA (14):
- ALD6 (Ald6p)
- MSC7 (meiotic recombination directing protein)
- UGA2 (Uga2p)
- PRO2 (glutamate-5-semialdehyde dehydrogenase)
- ARG5,6 (bifunctional acetylglutamate kinase/N-acetyl-gamma-glutamyl-phosphate reductase)
- CPAR2_203980 (uncharacterized protein)
- CPAR2_109500 (hexadecenal dehydrogenase)
- CPAR2_404090 (succinate-semialdehyde dehydrogenase (NAD(P)(+)))
- CPAR2_108810 (uncharacterized protein)
- HOM2 (aspartate-semialdehyde dehydrogenase)
- PUT2 (1-pyrroline-5-carboxylate dehydrogenase)
- ALD5 (aldehyde dehydrogenase (NAD(P)(+)))
- TDH3 (glyceraldehyde-3-phosphate dehydrogenase (phosphorylating))
- CPAR2_702980 (uncharacterized protein)
